# Atg5

Organism: Mus musculus
Source: miEAA, miRTarBase mature

microRNAs (4):
- mmu-miR-149-5p
- mmu-miR-3105-5p
- mmu-miR-335-3p
- mmu-miR-425-5p
